mmu03430 Mismatch repair
Mus musculus, miEAA, miRWalk Pathways mature

microRNAs (2):
- mmu-miR-136-5p
- mmu-miR-301b-3p
